Transcription factor: ZSCAN10 (zinc finger and SCAN domain containing 10)
Species: Homo sapiens
Database: ChEA3 tissue library, lymphatic
Content: genes co-expressed with the factor in samples of this tissue

Co-expressed genes (300):
RP11-423E7.1, RP11-383F6.1, RPL23AP35, FAM221B, RPL34P6, GAPDHP62, CTBP2P6, AP001258.5, RP11-428G5.7, NUCLEOLINP1, EIF2S2P5, ARHGAP19-SLIT1, UBE2CP2, RP11-883G10.1, RP3-342P20.2, AC016894.1, RP11-829H16.5, HNRNPA3P15, RPS20P15, ZNF519P4, PXT1, AL355480.2, RPS4XP14, AANAT, BNIP3P27,
RP11-417N10.5, NDUFA8P1, AP000662.9, SDHDP2, TUBB4BP2, FTLP10, RP11-212D19.5, RPL26P35, MKI67P1, MYL12BP2, RP11-109M19.4, RP11-807E13.2, STX8P1, RP11-142L1.3, PRMT8, RP11-428L21.2, ZG16, TBX4, RP11-378G13.2, RP4-673D20.5, FAM228A, AC079248.1, CYCSP32, AL590762.11, TRAJ30,
IFNA5, KLF3P1, KRT8P34, AC062016.2, RP3-391O22.3, HMGN1P36, IGKV1D-16, CH17-60O17.11, IGHVII-44-2D, MTNR1B, CLN6, RP11-684B2.3, UPF3AP3, PIWIL2, RP11-1109M24.14, NDUFB8P2, RPS3P2, AC010522.1, FOXI3, TRAJ8, RP11-491H9.4, PSMD10P1, RP11-114G11.3, RP11-573M3.3, RPL7P41,
RP4-631H13.6, ARFGEF2, OR7A17, RPL12P18, RPS15AP10, ZNF284, AMT, CTHRC1P1, RP11-692M12.5, PABPC1P3, NONOP2, RP11-96O20.4, RP5-1073F15.1, CTD-3116E22.6, GS1-124K5.10, RBBP8P1, RP11-406H23.5, AC006195.2, CTB-10G5.1, NUBP1, RP11-544M22.3, CTC-308K20.4, RP11-545M17.2, GPR25, MIPEPP1,
TDRD12, CTD-2623N2.3, FAM197Y6, TRAJ17, SUN3, NECAP1, RP1-223H12.5, CTBP2P4, OR8S1, MGAT4EP, ENPP7P8, RP11-46H11.2, OR52U1P, OR7E128P, GDPD4, CHST10, MAPK6P3, TMEM179B, BCL2L12, POU5F1P6, ASLP1, PPM1D, SAXO4, RP11-588L15.1, SKIC2,
EBAG9P1, CYP2B7P, RP11-30L15.4, SETP6, BCLAF1P2, FRMD7, PNLIPP1, RP11-77K12.7, RP11-792A8.3, PABPC1L2A, AC005480.1, LTV1P1, SNRPGP4, FAM197Y2, SMTNL1, RP11-300D11.3, CDH10, RP5-837O21.2, RP11-383J24.2, RPS17P5, CRYGS, RP11-708L7.9, RP11-457M11.6, P2RX3, AC013267.1,
PANO1, RP11-314N13.10, CHRNB1, PRSS40A, FNDC3CP, MTND4P23, ART1, PTH2R, OFCC1, TMED11P, RP1-37M3.8, CYCSP55, RP11-668G10.2, CNBD2, AL132640.1, FAM9B, AC008746.5, CTD-2349B8.1, RP11-29H23.5, RP11-322D14.1, HTR1DP1, AL022397.1, TMPPE, RP11-483G21.3, AMBN,
TRAJ4, DPPA3, AKR1D1, CCDC62, MTND3P1, TPM4P1, LHX4, ATP8B3, RP11-807C20.2, PAIP1P1, CT55, RP11-166O4.4, PLSCR2, RP11-718B12.5, MYL7, SLC5A5, PABPC1P1, AC011742.3, DNAI3, RP11-478C6.4, VRTN, RBMY2FP, INSL3, RPL35P2, AF165138.7,
SLC22A9, RP11-182I10.1, RP11-401N16.2, CADM4, ZIK1P1, RP11-267N12.2, AC138645.1, ATP5MGL, MTATP8P2, RAB7B, CTC-435M10.3, HNRNPA1P3, AL645728.1, OR10AE1P, CLEC9A, ZNF92, NSRP1P1, CLDN20, SLC60A1, RP11-333E13.2, CNTN6, RP1-272E8.1, TRAJ10, SLC18A1, CTC-512J12.7,
SPACA7, AC005752.10, ECT2L, RP4-604A21.1, DCT, VILL, NDUFB5P1, HSF5, MTCO2P2, C10orf95, CTB-20D2.1, RP11-92K2.2, RP1-27O5.3, ZNF365, GIT1, CARINH, RP13-130D24.1, AMD1P4, IZUMO2, BNIP3P28, OR5B21, SDCBPP1, AARD, CHRNB3, RP11-420K14.3,
FAM197Y8, RP5-867C24.1, IGKV3D-20, CDC42P4, MEGF11, MAGEA10, AF111168.1, SRSF12, DUSP28, PRSS55, MTCO3P21, RP11-597G23.1, RP3-468K18.6, RPL32P3, CEACAM22P, AC107081.1, AK3P3, GSTT4, RP11-15P13.1, PPP1R13B, TATDN3, FITM1, KCTD18, AC063976.7, RHOT1,
TRAJ3, DHRS4L1, HMGB1P14, AL356289.1, E2F3P1, IGSF9B, RP11-438J1.1, AL353662.1, ALOX12P1, ASB14, RP11-386I23.1, GH1, RLIMP1, COX7CP1, HMGN1P3, AGGF1P8, RP11-167N24.3, IGKV1D-27, HYAL4, FZD10, SYT2, AC008522.1, CEP192, AC092933.4, STK31
